# MAP3K5-AS1

Organism: Homo sapiens
Source: Enrichr library lncHUB lncRNA Co-Expression
Set type: genes whose expression correlates most with the named gene across public RNA-seq samples
Resource: https://amp.pharm.mssm.edu/lnchub/

Genes (100):
- PROX2 (prospero homeobox 2)
- HMBOX1 (homeobox containing 1)
- RBM15 (RNA binding motif protein 15)
- HELZ (helicase with zinc finger)
- SUMO4 (small ubiquitin like modifier 4)
- ARL17A (ARF like GTPase 17A)
- NUTM2G (NUT family member 2G)
- SPDYE2 (speedy/RINGO cell cycle regulator family member E2)
- BTBD18 (BTB domain containing 18)
- CATSPER2 (cation channel sperm associated 2)
- DOCK5 (dedicator of cytokinesis 5)
- SPDYE2B (speedy/RINGO cell cycle regulator family member E2B)
- ZNF782 (zinc finger protein 782)
- OR52B6 (olfactory receptor family 52 subfamily B member 6)
- SPDYE6 (speedy/RINGO cell cycle regulator family member E6)
- USP15 (ubiquitin specific peptidase 15)
- NPIPB5 (nuclear pore complex interacting protein family member B5)
- SPDYE1 (speedy/RINGO cell cycle regulator family member E1)
- SPN (sialophorin)
- LRRC37A (leucine rich repeat containing 37A)
- TAS2R50 (taste 2 receptor member 50)
- DOCK8 (dedicator of cytokinesis 8)
- SHPRH (SNF2 histone linker PHD RING helicase)
- ATG16L2 (autophagy related 16 like 2)
- ARRDC5 (arrestin domain containing 5)
- ATAD2B (ATPase family AAA domain containing 2B)
- SPDYE16 (speedy/RINGO cell cycle regulator family member E16)
- PRSS48 (serine protease 48)
- GAB3 (GRB2 associated binding protein 3)
- TMPPE (transmembrane protein with metallophosphoesterase domain)
- ZNF460 (zinc finger protein 460)
- SPDYE21 (speedy/RINGO cell cycle regulator family member E21)
- CNTRL (centriolin)
- AGO3 (argonaute RISC catalytic component 3)
- LRRC37A2 (leucine rich repeat containing 37 member A2)
- SCLT1 (sodium channel and clathrin linker 1)
- KMT2C (lysine methyltransferase 2C)
- SPDYE8 (speedy/RINGO cell cycle regulator family member E8)
- TSSK4 (testis specific serine kinase 4)
- AGO4 (argonaute RISC component 4)
- SPATA31G1 (SPATA31 subfamily G member 1)
- TMEM71 (transmembrane protein 71)
- CLEC12A (C-type lectin domain family 12 member A)
- NPIPB9 (nuclear pore complex interacting protein family member B9)
- IRAK3 (interleukin 1 receptor associated kinase 3)
- C6orf163 (chromosome 6 open reading frame 163)
- GPR52 (G protein-coupled receptor 52)
- ADGRE2 (adhesion G protein-coupled receptor E2)
- CD160 (CD160 molecule)
- WDFY2 (WD repeat and FYVE domain containing 2)
- TAS2R46 (taste 2 receptor member 46)
- NPIPB8 (nuclear pore complex interacting protein family member B8)
- TAS2R30 (taste 2 receptor member 30)
- CCDC200 (coiled-coil domain containing 200)
- ZNF808 (zinc finger protein 808)
- TNRC6B (trinucleotide repeat containing adaptor 6B)
- EBLN2 (endogenous Bornavirus like nucleoprotein 2)
- LCOR (ligand dependent nuclear receptor corepressor)
- TAS2R60 (taste 2 receptor member 60)
- INO80D (INO80 complex subunit D)
- ARID1B (AT-rich interaction domain 1B)
- TET2 (tet methylcytosine dioxygenase 2)
- ATXN3 (ataxin 3)
- NPIPB6 (nuclear pore complex interacting protein family member B6)
- ANKRD36B (ankyrin repeat domain 36B)
- VPS13C (vacuolar protein sorting 13 homolog C)
- RGS18 (regulator of G protein signaling 18)
- GAPT (GRB2 binding adaptor protein, transmembrane)
- GJA9 (gap junction protein alpha 9)
- OCLM
- RPA4 (replication protein A4)
- SPDYE9 (speedy/RINGO cell cycle regulator family member E9)
- GCNT7 (glucosaminyl (N-acetyl) transferase family member 7)
- NKTR (natural killer cell triggering receptor)
- NAIP (NLR family apoptosis inhibitory protein)
- ARL17B (ARF like GTPase 17B)
- ANKRD61 (ankyrin repeat domain 61)
- HELB (DNA helicase B)
- DMXL2 (Dmx like 2)
- RGL4 (ral guanine nucleotide dissociation stimulator like 4)
- SPDYE5 (speedy/RINGO cell cycle regulator family member E5)
- TAS2R43 (taste 2 receptor member 43)
- RC3H1 (ring finger and CCCH-type domains 1)
- OR52H1 (olfactory receptor family 52 subfamily H member 1)
- POU5F2 (POU domain class 5, transcription factor 2)
- RSKR (ribosomal protein S6 kinase related)
- TAS2R19 (taste 2 receptor member 19)
- BAZ2B (bromodomain adjacent to zinc finger domain 2B)
- KMT2A (lysine methyltransferase 2A)
- ETDC (embryonic testis differentiation homolog C)
- C11orf65 (chromosome 11 open reading frame 65)
- S100Z (S100 calcium binding protein Z)
- ATP8B4 (ATPase phospholipid transporting 8B4 (putative))
- ANKRD44 (ankyrin repeat domain 44)
- TAS2R41 (taste 2 receptor member 41)
- ZNF852 (zinc finger protein 852)
- NPIPB2 (nuclear pore complex interacting protein family member B2)
- ANKAR (ankyrin and armadillo repeat containing)
- OGT (O-linked N-acetylglucosamine (GlcNAc) transferase)
- ANKRD36 (ankyrin repeat domain 36)
